# shrec complex

Organism: Homo sapiens
Source: Harmonizome dataset COMPARTMENTS Text-mining Protein Localization Evidence Scores
Set type: cellular component
Association: protein-cellular component associations from automated text-mining of biomedical literature
Measurement: association by text-mining

A histone deacetylase complex that contains a core of four proteins -- Clr1, Clr2, Clr3, and Mit1 in fission yeast -- and localizes to all heterochromatic regions in the genome as well as some euchromatic sites. The complex is involved in regulating nucleosome positioning to assemble higher-order chromatin structures. (Gene Ontology, GO_0070824)

Genes (11):
- SMARCA2 (SWI/SNF related BAF chromatin remodeling complex subunit ATPase 2)
- SMARCA4 (SWI/SNF related BAF chromatin remodeling complex subunit ATPase 4)
- EDN3 (endothelin 3)
- HDAC9 (histone deacetylase 9)
- GTF3C1 (general transcription factor IIIC subunit 1)
- KNG1 (kininogen 1)
- MCM8 (minichromosome maintenance 8 homologous recombination repair factor)
- DICER1 (dicer 1, ribonuclease III)
- MYO5A (myosin VA)
- NPPA (natriuretic peptide A)
- CCL2 (C-C motif chemokine ligand 2)
